regulation of cellular senescence
Macaca mulatta, Gene Ontology annotations

Any process that modulates the frequency, rate or extent of cellular senescence.

Identifier: GO:2000772
Parent terms: is a regulation of cellular process
Regulates: regulates cellular senescence
Child terms with annotated genes: negative regulation of cellular senescence (14); positive regulation of cellular senescence (6)
Aspect: biological process
Evidence codes: IEA electronic annotation

Genes annotated directly: involved in, IEA (4):
NEK4, NUAK1, RSL1D1, PNPT1

Further genes annotated to more specific terms (19):
- FBXO5 (F-box protein 5)
- TERF2 (telomeric repeat binding factor 2)
- TBX2 (T-box transcription factor 2)
- PAWR (pro-apoptotic WT1 regulator)
- B2M (beta-2-microglobulin)
- SIRT6 (sirtuin 6)
- TERT (telomerase reverse transcriptase)
- SIRT1 (sirtuin 1)
- FZR1 (fizzy and cell division cycle 20 related 1)
- ABI3 (ABI family member 3)
- ARG2 (arginase 2)
- SLC6A6 (solute carrier family 6 member 6)
- WNT1 (Wnt family member 1)
- RBL1 (RB transcriptional corepressor like 1)
- AKT3 (AKT serine/threonine kinase 3)
- PLK2 (polo like kinase 2)
- ZKSCAN3 (zinc finger with KRAB and SCAN domains 3)
- CDK6 (cyclin dependent kinase 6)
- TP53 (tumor protein p53)
